cell-cell recognition
Homo sapiens, Harmonizome dataset GO Biological Process Annotations 2015

Cell recognition between cells. May involve the formation of specialized cell junctions. (Gene Ontology, GO_0009988)

Link: http://amigo.geneontology.org/amigo/term/GO:0009988
Set type: biological process

Genes (58):
DLG1, ZP2, ATP8B3, CCT5, TCP1, CCL19, HVCN1, B4GALT1, CATSPER4, FUT3, KCNU1, TNP2, CATSPERD, CATSPER2, CATSPERG, ZP1, SPA17, ADAM20, DOCK2, IZUMO1, HSPA1L, ACR, ZP4, CCT8, ZPBP,
CCT2, CLGN, CD209, GLIPR1L1, ADAM2, CCL21, PRSS37, ZP3, H1-6, CATSPER1, ZPBP2, CATSPERB, CCT6A, SPACA3, ZAN, CATSPER3, UBAP2L, PCSK4, DOCK8, ADAM30, CLEC4M, OVGP1, ADAM21, CCT3, SPAM1,
CRISP1, FETUB, ARSA, IZUMO1R, ST6GALNAC6, CCT4, PRF1, CCT7
